# NAD(P)H dehydrogenase (quinone) activity

Organism: Candida albicans SC5314
Source: Gene Ontology annotations
Aspect: molecular function
Evidence codes: IBA biological aspect of ancestor; IEA electronic annotation

Catalysis of the reaction: NAD(P)H + H+ + a quinone = NAD(P)+ + a quinol.

Genes annotated directly (5):
- PST1 (Pst1p): enables, IEA; IBA
- YCP4 (flavodoxin-like fold family protein): enables, IEA; IBA
- YMX6 (Ymx6p): enables, IBA
- PST3 (flavodoxin-like fold family protein): enables, IBA
- PST2 (Pst2p): enables, IEA; IBA

Identifier: GO:0003955
Parent terms: is a oxidoreductase activity, acting on NAD(P)H, quinone or similar compound as acceptor
